# Sertad1 (SERTA domain containing 1)

Organism: Mus musculus
Source: TFLink, small-scale evidence

Targets (2):
- Tfdp1 (transcription factor Dp 1): inferred by curator [TRRUST]; PMID 29087512, 18940248
- E2f1 (E2F transcription factor 1): inferred by curator [TRRUST]; PMID 29087512, 18940248
